Organism: Rattus norvegicus
Source: Rat Genome Database Pathway Ontology annotations
Evidence codes: IEP expression pattern; ISS sequence or structural similarity

Genes annotated directly (2):
- Akr1b1 (aldo-keto reductase family 1 member B1): ISS PMID:9215310
- G6pc1 (glucose-6-phosphatase catalytic subunit 1): IEP PMID:8865366

Pathway: altered galactose metabolic pathway
Those pathways of galactose metabolism that deviate from what their normal course should be. An aberrant galactose metabolic pathways, alone or in combination with other pathways underlies various diseases. One example is the involvement of aberrant galactose catabolism in cancer.
Identifier: PW:0000306
Parent terms: is a galactose metabolic pathway; is a altered carbohydrate metabolic pathway
